presynaptic endocytic zone
Rattus norvegicus, Gene Ontology annotations

A specialized region of the plasma membrane and underlying cytoplasm which surround the the active zone, into which synaptic vesicle membranes are recycled following exocytosis. It is especially enriched in endocytic proteins following intense activity.

Identifier: GO:0098833
Parent terms: is a cellular anatomical structure; part of presynapse
Child terms with annotated genes: presynaptic endocytic zone membrane (13)
Aspect: cellular component
Evidence codes: IEA electronic annotation; ISO sequence orthology

Genes annotated directly (4):
- Amph (amphiphysin): is active in, ISO
- Itsn1 (intersectin 1): is active in, IEA; ISO
- Myo6 (myosin VI): is active in, ISO
- Pacsin1 (protein kinase C and casein kinase substrate in neurons 1): is active in, ISO

Further genes annotated to more specific terms (13):
Pip5k1c, Cltb, Clta, Ap2b1, Ap2m1, Snap91, Dnm1, Ap2s1, Dnm1l, Ctbp1, Cltc, Dnajc6, Picalm
